# Gm21844

Organism: Mus musculus
Source: miEAA, NPInter mature

microRNAs (17):
- mmu-miR-1961
- mmu-miR-497a-5p
- mmu-miR-196a-5p
- mmu-miR-185-5p
- mmu-miR-3473a
- mmu-miR-7b-5p
- mmu-miR-615-3p
- mmu-miR-346-5p
- mmu-miR-882
- mmu-miR-6370
- mmu-miR-196b-5p
- mmu-miR-296-5p
- mmu-miR-361-5p
- mmu-miR-98-5p
- mmu-miR-7220-3p
- mmu-miR-7a-5p
- mmu-miR-6901-5p
